GO term: DNA topoisomerase type I (single strand cut, ATP-independent) activity
Species: Nakaseomyces glabratus CBS 138
Database: Gene Ontology annotations
Description: Catalysis of a DNA topological transformation by transiently cleaving one DNA strand at a time to allow passage of another strand; changes the linking number by +1 per catalytic cycle.
Identifier: GO:0003917
Synonyms: type I DNA topoisomerase activity; type I topoisomerase activity
Parent terms: is a DNA topoisomerase activity
Aspect: molecular function
Evidence codes: IEA electronic annotation

Genes annotated directly (1):
- CAGL0J11660g: enables, IEA
